ataxia, early-onset, with oculomotor apraxia and hypoalbuminemia
Homo sapiens, GenCC gene-disease validity submissions

Identifier: MONDO:0008842

Genes (1):
- APTX (aprataxin): strong (autosomal recessive, Genomics England PanelApp); strong (autosomal recessive, Labcorp Genetics (formerly Invitae)) PMID:15596775 PMID:15719174; supportive (autosomal recessive, Orphanet) PMID:20301629; definitive (autosomal recessive, G2P) PMID:11586299 PMID:11586300; 1 more
